nucleosome
Danio rerio, Gene Ontology annotations

A complex comprised of DNA wound around a multisubunit core and associated proteins, which forms the primary packing unit of DNA into higher order structures.

Identifier: GO:0000786
Parent terms: is a protein-DNA complex; part of chromatin
Aspect: cellular component
Evidence codes: IBA biological aspect of ancestor; IDA direct assay; IEA electronic annotation

Genes annotated directly (1):
- h3-3a (H3.3 histone A): part of, IDA PMID:23028350; IEA

Genes annotated directly: part of, IEA (29):
si:ch73-368j24.12, si:ch1073-159d7.5, si:ch211-113a14.25, kat6b, hp1bp3, sos1, shprh, abtb3a, zgc:110216, si:ch211-113a14.7, si:ch211-113a14.15, si:dkey-108k21.24, zgc:173552, histh1l3, hist1h2a4, si:ch73-368j24.5, si:ch211-113a14.18, si:dkey-23a13.17, si:ch73-368j24.13, h1l1, si:ch211-103n10.5, si:ch211-113a14.24, hist1h2a5, si:ch211-113a14.17, si:dkey-261m9.11,
kat6a, si:dkey-108k21.11, si:ch73-368j24.11, macroh2a1

Genes annotated directly: part of, IEA; IBA (12):
- h2ax (H2A.X variant histone)
- h2az2a (H2A.Z variant histone 2a)
- hist1h2a10 (histone cluster 1 H2A family member 10)
- hist2h2l (histone 2, H2, like)
- hist2h3c (histone cluster 2, H3c)
- hist2h3ca1 (histone 2, H3ca1)
- si:ch1073-153i20.5 (si:ch1073-153i20.5)
- si:dkey-23a13.22 (si:dkey-23a13.22)
- si:dkey-261m9.19 (si:dkey-261m9.19)
- si:dkey-261m9.6 (si:dkey-261m9.6)
- unm_sa38659 (un-named sa38659)
- zgc:114046 (zgc:114046)
